Organism: Homo sapiens
Source: Enrichr library PFOCR Pathways 2023
Set type: genes read from a pathway figure of a published paper
Resource: https://pfocr.wikipathways.org/

Genes (25):
ATG13, BAD, BAX, BCR, CD19, DEPTOR, GAB1, GAB2, GAL, ILK, IRS1, JAK1, MDM2, MTOR, MYT1, PDCD4, PDGFB, PDK1, PFKFB2, PTEN, RICTOR, SI, SYK, TSC2, XIAP

Set: PMC4750533 F1
Study: PMC4750533
